microRNA set: CALM3
Species: Homo sapiens
Database: miEAA, miRTarBase mature

microRNAs (110):
hsa-miR-1-3p hsa-miR-1193 hsa-miR-1207-5p hsa-miR-1208 hsa-miR-122-5p hsa-miR-1237-5p hsa-miR-1245b-5p hsa-miR-1253 hsa-miR-1266-5p hsa-miR-1276 hsa-miR-143-3p hsa-miR-1827 hsa-miR-185-5p hsa-miR-1909-3p hsa-miR-1914-3p hsa-miR-196a-5p hsa-miR-196b-5p hsa-miR-1972 hsa-miR-211-3p hsa-miR-27b-3p hsa-miR-29a-3p hsa-miR-29b-3p hsa-miR-29c-3p hsa-miR-3142 hsa-miR-3148
hsa-miR-3184-5p hsa-miR-3185 hsa-miR-320a-3p hsa-miR-335-5p hsa-miR-3616-3p hsa-miR-3617-5p hsa-miR-3622b-5p hsa-miR-3659 hsa-miR-3665 hsa-miR-3925-5p hsa-miR-3978 hsa-miR-423-5p hsa-miR-4253 hsa-miR-4260 hsa-miR-4270 hsa-miR-4304 hsa-miR-4306 hsa-miR-432-3p hsa-miR-4428 hsa-miR-4441 hsa-miR-4488 hsa-miR-4514 hsa-miR-4518 hsa-miR-4644 hsa-miR-4649-5p
hsa-miR-4650-5p hsa-miR-4678 hsa-miR-4688 hsa-miR-4692 hsa-miR-4693-3p hsa-miR-4697-5p hsa-miR-4699-3p hsa-miR-4709-3p hsa-miR-4711-5p hsa-miR-4733-3p hsa-miR-4736 hsa-miR-4742-3p hsa-miR-4763-3p hsa-miR-4770 hsa-miR-4773 hsa-miR-4783-5p hsa-miR-4802-3p hsa-miR-486-3p hsa-miR-490-5p hsa-miR-510-5p hsa-miR-5187-5p hsa-miR-5192 hsa-miR-5194 hsa-miR-5197-3p hsa-miR-541-3p
hsa-miR-548aj-5p hsa-miR-548f-5p hsa-miR-548g-5p hsa-miR-548x-5p hsa-miR-564 hsa-miR-5682 hsa-miR-570-3p hsa-miR-5700 hsa-miR-585-5p hsa-miR-589-3p hsa-miR-6077 hsa-miR-6079 hsa-miR-6088 hsa-miR-6124 hsa-miR-641 hsa-miR-654-5p hsa-miR-6721-5p hsa-miR-6722-3p hsa-miR-6728-5p hsa-miR-6729-5p hsa-miR-6734-5p hsa-miR-6738-5p hsa-miR-6743-5p hsa-miR-6754-5p hsa-miR-6760-3p
hsa-miR-6808-5p hsa-miR-6846-5p hsa-miR-6848-5p hsa-miR-6862-5p hsa-miR-6871-3p hsa-miR-6893-5p hsa-miR-7-5p hsa-miR-7112-3p hsa-miR-940 hsa-miR-9500
